Cell type: Neuron, Carotid artery
Species: Mus musculus
Database: CellMarker 2.0
Cell Ontology: CL:0000540
Papers: Determination of Brain-Regional Blood Perfusion and Endogenous cPKCgamma Impact on Ischemic Vulnerability of Mice with Global Ischemia. Neurochemical research 2017 (PMID 28597398)
Tissue: Carotid artery
Condition: normal

Marker genes (1):
- Rbfox3 (RNA binding protein, fox-1 homolog (C. elegans) 3): reported as NeuN; experiment (PMID 28597398)
